GO term: inner mitochondrial membrane organization
Species: Rattus norvegicus
Database: Gene Ontology annotations
Description: A process that is carried out at the cellular level which results in the assembly, arrangement of constituent parts, or disassembly of the mitochondrial inner membrane.
Identifier: GO:0007007
Synonyms: inner mitochondrial membrane organisation; mitochondrial inner membrane organization
Parent terms: is a mitochondrial membrane organization
Child terms with annotated genes: protein insertion into mitochondrial inner membrane from matrix (4); cristae formation (18); protein insertion into mitochondrial inner membrane (11); mitochondrial inner membrane fusion (3)
Aspect: biological process
Evidence codes: IBA biological aspect of ancestor; IDA direct assay; IEA electronic annotation; IMP mutant phenotype; ISO sequence orthology; ISS sequence or structural similarity

Genes annotated directly (11):
- Bax (BCL2 associated X, apoptosis regulator): involved in, IDA PMID:12460673
- Chchd10 (coiled-coil-helix-coiled-coil-helix domain containing 10): involved in, ISO
- Chchd3 (coiled-coil-helix-coiled-coil-helix domain containing 3): involved in, IEA; ISO
- Cibar1 (CBY1 interacting BAR domain containing 1): involved in, ISS; IEA; ISO
- Ghitm (growth hormone inducible transmembrane protein): involved in, ISS; IBA; IEA; ISO
- Letm1 (leucine zipper and EF-hand containing transmembrane protein 1): involved in, ISS; ISO
- Myc (MYC proto-oncogene, bHLH transcription factor): involved in, IMP PMID:22629444
- Opa1 (OPA1, mitochondrial dynamin like GTPase): involved in, ISS; ISO
- Stard7 (StAR-related lipid transfer domain containing 7): involved in, ISO
- Tafazzin (tafazzin, phospholipid-lysophospholipid transacylase): involved in, IBA; ISO
- Tmem11 (transmembrane protein 11): involved in, IBA

Further genes annotated to more specific terms (30):
- Afg3l1 (AFG3 (ATPase family gene 3)-like 1)
- Afg3l2 (AFG3 like matrix AAA peptidase subunit 2)
- Agk (acylglycerol kinase)
- Apoo (apolipoprotein O)
- Apool (apolipoprotein O-like)
- Apool2 (apolipoprotein O-like 2)
- Chchd6 (coiled-coil-helix-coiled-coil-helix domain containing 6)
- Cox18 (cytochrome c oxidase assembly factor COX18)
- Dnajc11 (DnaJ heat shock protein family (Hsp40) member C11)
- Immt (inner membrane mitochondrial protein)
- Maip1 (matrix AAA peptidase interacting protein 1)
- Micos10 (mitochondrial contact site and cristae organizing system subunit 10)
- Micos13 (mitochondrial contact site and cristae organizing system subunit 13)
- Mims1 (mitochondrial inner membrane scaffold 1)
- Ndufa13 (NADH:ubiquinone oxidoreductase subunit A13)
- Oma1 (OMA1 zinc metallopeptidase)
- Oxa1l (OXA1L mitochondrial inner membrane insertase)
- Romo1 (reactive oxygen species modulator 1)
- Samm50 (SAMM50 sorting and assembly machinery component)
- Slc25a46 (solute carrier family 25, member 46)
- Timm10 (translocase of inner mitochondrial membrane 10)
- Timm10b (translocase of inner mitochondrial membrane 10B)
- Timm13 (translocase of inner mitochondrial membrane 13)
- Timm22 (translocase of inner mitochondrial membrane 22)
- Timm29 (translocase of inner mitochondrial membrane 29)
- Timm8a1 (translocase of inner mitochondrial membrane 8A1)
- Timm9 (translocase of inner mitochondrial membrane 9)
- Tmem126a (transmembrane protein 126A)
- Tomm70 (translocase of outer mitochondrial membrane 70)
- Uqcc3 (ubiquinol-cytochrome c reductase complex assembly factor 3)
